# response to unfolded protein

Organism: Homo sapiens
Source: Harmonizome dataset GO Biological Process Annotations 2015
Set type: biological process

Any process that results in a change in state or activity of a cell or an organism (in terms of movement, secretion, enzyme production, gene expression, etc.) as a result of an unfolded protein stimulus. (Gene Ontology, GO_0006986)

Genes (47):
HERPUD1, DNAJB5, DNAJC4, DNAJA1, HSPA6, TOR1B, HSPB2, ERP44, DNAJB4, FBXO6, HSPB3, UBXN4, DDIT3, PRKN, HSPA2, JKAMP, MFN2, STT3B, EDEM2, HERPUD2, RHBDD1, HSPE1, FAF2, HSPA1L, HSP90AB1,
PACRG, MANF, HSPA8, CHAC1, HSPB1, HSP90AA1, DERL1, HSPD1, HSPB7, EDEM3, THBS1, HSPH1, DNAJB2, HSPA4L, DNAJB1, TMBIM6, THBS4, TMEM129, UBE2J2, SERPINH1, HSPA4, CREBRF

Link: http://amigo.geneontology.org/amigo/term/GO:0006986
